Organism: Homo sapiens
Source: ChEA3, Enrichr query co-occurrence library
Content: the 300 genes that most often appear with the factor in gene lists submitted for enrichment analysis

Co-occurring genes (299):
HOOK2, TINAGL1, EGR1, NCOA3, BHLHE40, AURKB, DLEC1, CACNA1A, DDR2, PTP4A3, VSIG2, FZD9, ID1, PXDN, INHBB, DUSP6, HSPB1, FOS, CLDN5, SERPINB8, SOX2, KLF4, SOX17, GBX2, CCN1,
CXCL10, KDR, LRIG1, FLT1, EPAS1, CXCL12, PGF, CDKN1A, LOXL2, COL4A2, PLPPR3, LPL, IGFBP2, SOX18, CXCR4, IGFBP4, CA4, TGFBI, DDIT4, HOOK1, TCEA3, COL4A1, KLF2, COL1A1, SOCS3,
MEST, ACTA1, IGFBP3, LMO2, CA2, MSX1, ATF3, MRTFA, BCL6B, ADAMTS1, COL18A1, AKAP12, PDPK1, MLXIPL, PPP1R14A, ETV4, CELSR1, MYCN, NNAT, SPRY4, VIM, SFRP1, ANGPTL4, CCN2, RASD1,
CDKN1C, SLC16A3, RBP7, CXXC1, TBX3, IFITM3, FOXC2, MYL9, VWF, TESC, DLK1, SGK1, COLEC11, S100G, GDF15, TAGLN, POLR2D, NPR1, CRMP1, ANK1, GNG11, APOE, EPHA4, KIF26A, NPTX2,
EFNB2, MYC, TNS1, ALPL, GADD45G, EDNRB, NPPC, KIT, BMP4, CARD10, HMOX1, LGALS1, CHEK2, OSER1, EGLN3, PDGFB, EMP1, CRLF1, ITM2C, HECA, HEY1, NRN1, NOTCH1, SOX11, RASGRP2,
FSCN1, EBF3, THY1, FST, PLVAP, RSAD2, IGFBP5, ACKR3, ID3, GATA2, KLF15, PLK2, KANK3, FZD7, LTBP4, ESAM, WFDC2, TXNIP, ADM, S100A6, LEF1, JUN, CCND1, ARID4A, ENC1,
NID2, SOX7, PCDH1, ATP1A2, CNN1, SIX1, KRT18, CYP1B1, APLNR, BMP2, IFITM1, DUSP4, BST2, PCDHB16, PRDM1, CAVIN1, LAMC1, ID4, NHERF2, GATA3, NRP1, CRABP1, TUBB2B, SERPINE2, IGF2,
TIMP3, GFPT2, ACTA2, MCAM, GLI2, ABCD1, GATD3, TNFRSF12A, TNXB, MSC, SLC27A2, STMN2, FABP5P1, DPYSL2, LPAR1, STC2, MEOX2, RGS5, PRNP, MECOM, DHRS3, SALL1, CHCHD10, SPARC, FOXC1,
RARG, SULF1, FLNB, BMP7, SFRP2, DDIT4L, CLDN3, PDK4, ETS1, GJA1, EFNA2, LAPTM5, TEK, CD36, CAV1, CSRP2, EGFL7, THBS1, TRH, RRAD, EFEMP1, DUSP12, EPHA2, GPX3, HIC1,
FN1, COL5A1, IGSF21, TNC, LHFPL3, NUPR1, NR4A1, BCL3, EFHD1, TFPI, MEIS2, CD93, CCND2, PRSS23, ZBTB16, EBF1, UPP1, NID1, EPCAM, ETV5, PLTP, JUNB, MELTF, ISG15, PITX2,
ZFP36, PKN1, MCF2L, CNRIP1, NR5A2, TGM2, FBLN2, NEFL, LAMA1, PLPP3, YBX2, CYP26A1, SERPINE1, ANPEP, FGFR1, COXFA4L2, PXMP2, CCL2, NPRL3, PREX2, FHL2, CAVIN2, NRARP, CPA4, PPARG,
PDZRN3, APOLD1, RASIP1, SORL1, FZD2, SHISA2, SMIM29, MPPED2, CREB3L1, TNNT1, CSTB, ID2, DES, ATP1B2, COCH, OTX2, ENPP2, SEMA6A, FANCA, MME, NGFR, BTG2, PCOLCE, RET

Transcription factor: TCF15 (transcription factor 15)
